cellular response to heat
Candida dubliniensis CD36, Gene Ontology annotations

Any process that results in a change in state or activity of a cell (in terms of movement, secretion, enzyme production, gene expression, etc.) as a result of a heat stimulus, a temperature stimulus above the optimal temperature for that organism.

Identifier: GO:0034605
Synonyms: cellular response to heat stress
Parent terms: is a response to heat; is a cellular response to stress
Aspect: biological process
Evidence codes: IEA electronic annotation

Genes annotated directly (3):
- SSA2 (Hsp70 family chaperone): acts upstream of or within, IEA
- YDJ1 (type I HSP40 co-chaperone): acts upstream of or within, IEA
- CYR1 (adenylate cyclase): acts upstream of or within, IEA
